Organism: Rattus norvegicus
Source: Rat Genome Database disease ontology annotations
Evidence codes: ISO sequence orthology

Genes annotated directly (1):
- Cep104 (centrosomal protein 104): ISO from OMIM; ISO from ClinVar PMID:25741868

Disease: autosomal recessive intellectual developmental disorder 77
An autosomal recessive intellectual developmental disorder that is characterized by global developmental delay with variably impaired cognitive development apparent from infancy and that has material basis in homozygous mutation in the CEP104 gene on chromosome 1p36.
Identifier: DOID:0081236
Synonyms: MRT77
Parent terms: is a autosomal recessive intellectual developmental disorder
